Paneth cells, Intestine
Homo sapiens, singleCellBase

Papers: Single-cell transcriptome analysis reveals differential nutrient absorption functions in Human intestine
Tissue: Intestine

Markers, PMID 31753849 (5):
CA4, CA7, FKBP1A, LYZ, SPIB
